Organism: Mus musculus
Source: miEAA, miRTarBase mature

microRNAs (1):
- mmu-miR-149-5p

microRNA set: Plekhh2
